BFSP2 (Homo sapiens): relations recorded in curated interaction databases

BFSP2 interacts with ABI3 (IntAct/BioGRID) [PMID 32296183]; AMOTL2 (IntAct/BioGRID) [PMID 32296183]; ANKRD33 (IntAct/BioGRID) [PMID 32296183]; ATF4 (IntAct/BioGRID) [PMID 25416956, 25910212, 29892012, 31515488, 32296183]; BANP (IntAct/BioGRID) [PMID 28514442]; BEX3 (IntAct/BioGRID) [PMID 32296183]; BEX5 (IntAct/BioGRID) [PMID 32296183]; BFSP1 (IntAct/BioGRID/HPRD) [PMID 7504675, 28514442, 32296183, 33961781]; BICRAL (IntAct/BioGRID) [PMID 32296183]; BLOC1S2 (IntAct/BioGRID) [PMID 32296183]; C3orf62 (IntAct/BioGRID) [PMID 32296183]; CAGE1 (IntAct/BioGRID) [PMID 32296183]; CALCOCO1 (IntAct/BioGRID) [PMID 28514442, 32296183, 33961781]; CCDC183 (IntAct/BioGRID) [PMID 32296183]; CDCA4 (IntAct/BioGRID) [PMID 32296183]; CDR2L (IntAct/BioGRID) [PMID 28514442, 32296183, 33961781]; CENPE (IntAct/BioGRID) [PMID 28514442, 33961781]; CEP44 (IntAct/BioGRID) [PMID 28514442, 32296183, 33961781]; CEP63 (IntAct/BioGRID) [PMID 32296183]; COPS6 (IntAct/BioGRID) [PMID 32296183]; CT55 (IntAct/BioGRID) [PMID 32296183]; DISC1 (IntAct/BioGRID) [PMID 32296183]; DMAP1 (IntAct/BioGRID) [PMID 32296183]; DRC12 (IntAct/BioGRID) [PMID 32296183]; ECSIT (IntAct/BioGRID) [PMID 32296183].
BFSP2 interacts with HAUS1 (IntAct/BioGRID) [PMID 32296183]; HGS (IntAct/BioGRID) [PMID 32296183]; INA (IntAct/BioGRID) [PMID 28514442]; KIF14 (BioGRID) [PMID 31586073]; KRT14 (IntAct/BioGRID) [PMID 32296183]; KRT24 (IntAct/BioGRID) [PMID 32296183]; KRT27 (IntAct/BioGRID) [PMID 32296183]; KRT31 (IntAct/BioGRID) [PMID 32296183]; KRT37 (IntAct/BioGRID) [PMID 32296183]; MAGEA6 (IntAct/BioGRID) [PMID 32296183]; MAX (IntAct/BioGRID) [PMID 28514442, 33961781]; MBIP (IntAct/BioGRID) [PMID 25416956, 25910212]; MCCD1 (IntAct/BioGRID) [PMID 32296183]; MYOG (IntAct/BioGRID) [PMID 32296183]; NEK2 (IntAct/BioGRID) [PMID 28514442, 33961781]; OIP5 (IntAct/BioGRID) [PMID 32296183]; PBX2 (IntAct/BioGRID) [PMID 32296183]; PBX4 (IntAct/BioGRID) [PMID 32296183]; POU6F2 (IntAct/BioGRID) [PMID 32296183]; PPP1R13B (IntAct/BioGRID) [PMID 32296183]; PSMC5 (IntAct/BioGRID) [PMID 32296183]; RINT1 (IntAct/BioGRID) [PMID 32296183]; RNASE10 (IntAct/BioGRID) [PMID 32296183]; SAPCD2 (IntAct/BioGRID) [PMID 32296183]; SCOC (IntAct/BioGRID) [PMID 28514442, 32296183, 33961781].
BFSP2 interacts with SERTAD3 (IntAct/BioGRID) [PMID 32296183]; SNAPC5 (IntAct/BioGRID) [PMID 32296183]; SNAPIN (IntAct/BioGRID) [PMID 32296183]; SPAG5 (IntAct/BioGRID) [PMID 28514442, 33961781]; SUFU (IntAct/BioGRID) [PMID 28514442, 32296183, 33961781]; SYCE1 (IntAct/BioGRID) [PMID 25416956, 25910212, 32296183]; SYCE1L (BioGRID) [PMID 32296183]; TRIB3 (IntAct/BioGRID) [PMID 32296183]; TRIM11 (IntAct/BioGRID) [PMID 28514442, 33961781]; TRIP11 (IntAct/BioGRID) [PMID 28514442, 33961781]; USHBP1 (IntAct/BioGRID) [PMID 25910212, 32296183]; USP54 (IntAct/BioGRID) [PMID 32296183]; WASHC3 (IntAct/BioGRID) [PMID 32296183]; ZNF343 (IntAct/BioGRID) [PMID 32296183]; ZNF423 (BioGRID) [PMID 33961781]; ZNF521 (BioGRID) [PMID 33961781]; ZNF620 (IntAct/BioGRID) [PMID 32296183].